Organism: Homo sapiens
Source: Harmonizome dataset GAD Gene-Disease Associations
Association: gene-disease associations curated from genetic association studies
Measurement: genetic association by data aggregation from genome-wide association and other genetic association studies

Genes (37):
- FLG (filaggrin)
- TLR6 (toll like receptor 6)
- CCL2 (C-C motif chemokine ligand 2)
- LY96 (lymphocyte antigen 96)
- IL18 (interleukin 18)
- ACP1 (acid phosphatase 1)
- IRF1 (interferon regulatory factor 1)
- IRAK4 (interleukin 1 receptor associated kinase 4)
- TLR3 (toll like receptor 3)
- IL10 (interleukin 10)
- ADRB2 (adrenoceptor beta 2)
- HLA-DRB1 (major histocompatibility complex, class II, DR beta 1)
- TLR2 (toll like receptor 2)
- IL1B (interleukin 1 beta)
- MBL2 (mannose binding lectin 2)
- TNF (tumor necrosis factor)
- TLR9 (toll like receptor 9)
- HLA-A (major histocompatibility complex, class I, A)
- TPSAB1 (tryptase alpha/beta 1)
- TLR10 (toll like receptor 10)
- ICOS (inducible T cell costimulator)
- TLR4 (toll like receptor 4)
- CYSLTR1 (cysteinyl leukotriene receptor 1)
- TRAF6 (TNF receptor associated factor 6)
- NOD2 (nucleotide binding oligomerization domain containing 2)
- CCR2 (C-C motif chemokine receptor 2)
- CD14 (CD14 molecule)
- HLA-B (major histocompatibility complex, class I, B)
- HCP5 (HLA complex P5)
- IL10RA (interleukin 10 receptor subunit alpha)
- TPSB2 (tryptase beta 2)
- SCGB1A1 (secretoglobin family 1A member 1)
- MYD88 (MYD88 innate immune signal transduction adaptor)
- FNDC3A (fibronectin type III domain containing 3A)
- TGFB1 (transforming growth factor beta 1)
- GATA3 (GATA binding protein 3)
- TLR1 (toll like receptor 1)

Gene set: hypersensitivity reaction type I disease
